Organism: Homo sapiens
Source: Harmonizome dataset CTD Gene-Disease Associations
Set type: disease
Association: gene-disease associations by manual literature curation
Measurement: association by literature curation

Genes (1936):
BTG1, MCL1, BCL2, HLA-A, PTHLH, SOD2, CBX7, BCL2L1, ULK4, HSPB1, LIG4, PRAME, PSORS1C2, PARP1, CD86, SPARC, NQO1, FGFR3, EPHX1, CCL2, MUC1, BNIP3, TNFRSF13B, IFNA2, IRF4,
IL6, CDKN2A, CSF2, CSF3, GSTT1, CCND1, CASP3, BAX, CASP8, TNF, CDKN1A, CASP9, TP53, ABCB1, AKT1, MYC, H2AX, VEGFA, TGFB1, IL1B, CCNB1, XIAP, RB1, BIRC5, GADD45A,
IFNG, CDKN1B, MAPK1, ABCC1, RELA, BIRC3, CDK2, BCL2L11, STAT3, FAS, CDK1, BAK1, CYP3A4, MAPK3, CASP7, TNFRSF10B, TOP2A, IL2, MMP9, IGFBP3, F3, NFKBIA, MAPK14, MGMT, ABCG2,
EGFR, TNFSF10, BAD, COL1A1, CXCL8, FASLG, CXCR4, FOXO1, CASP6, NOS2, PMAIP1, MKI67, BIRC2, GSTP1, JUN, CFLAR, ABCC2, GSK3B, CTNNB1, HMOX1, PTGS2, SERPINB2, IL4, ERBB2, RAD51,
NR3C1, BBC3, TERT, VCAM1, BID, BCL2A1, CAT, AR, DDIT3, NFKB1, CEBPB, SERPINE1, CEBPA, ATF3, EGR1, SGK1, MDM2, CCL20, IL10, E2F1, MAPK8, GPX1, MPO, CD44, PTEN,
GDF15, CCNA2, GSTM1, FGF2, DUSP2, MMP2, HIF1A, IL12B, VDR, S100A9, ICAM1, TNFRSF10A, IGF1, BTG2, MAP2K1, THBS1, EGF, NRP1, UBE2C, ABCC3, CXCL12, RRM2, MAPKAPK2, INHBA, PLAU,
CCND3, SKP2, CYP1A2, NR1I2, TFPI, BRCA1, BDNF, FOS, IGFBP5, KAT2B, CDH1, NFE2L2, ESR1, TNFRSF1A, VCAN, CASP2, CXCL10, SP1, CCNG2, ACTA2, MAPK9, PCNA, APAF1, SPP1, TIMP1,
RARA, PRKDC, TGFA, ACKR3, GJA1, STAT1, COL1A2, PPARG, VIM, GADD45B, IL1A, PRKCD, BCL6, DNMT1, IGF2, FYN, DFFA, DNAJB1, TYMS, F2R, PPP1R15A, INSIG1, EP300, HSPA1B, TGFB2,
TFPI2, DUSP10, IL1R1, TFAP2A, TNNI3, CRYAB, KLF6, CSF1, CCND2, DCN, BRCA2, PLAUR, PPARD, CYCS, MAP3K8, ATF5, CXCL1, NOS3, CHEK1, ATF4, TGFBR2, MMP1, GCLC, TNC, PLA2G4A,
TNFAIP3, TNFSF11, GHR, TIMP3, S100A8, DIABLO, TNFRSF11B, CDC20, TP53INP1, HDAC1, WT1, BECN1, CLU, HRAS, CASP1, LGALS1, MCM2, IGFBP7, IER3, IRS1, TXNIP, KRT8, RELB, CCNB2, DUSP1,
MBP, KCTD12, FOXP3, CHEK2, TAGLN, CAPN2, ABCA1, KLK3, ERBB3, DNMT3B, EIF4EBP1, BMP4, TMC6, AREG, PCOLCE, CCNE1, XBP1, XRCC6, PRNP, PTGS1, MAP2K3, SP3, CYP1A1, MCM5, ATM,
XRCC5, CAV1, BUB1B, IL18, CD14, OGG1, DDIT4, BIK, TLR4, ERBB4, CDKN3, FHL1, EDN1, CYP1B1, ITGB1, DUSP4, SRGN, HMGB2, BHLHE40, MCM7, HSPA5, CCNG1, GFAP, MAP2K2, LAMC1,
ITPR1, LRIG1, MSMO1, RRM2B, VWF, CDK4, CALD1, HSPA1A, MAP1LC3B, HSPD1, COL3A1, EDNRB, IL1RN, POR, CCNE2, SLC16A1, CASP4, FKBP5, PLA2G2A, CTSL, AKT2, IGFBP4, TMPO, CD68, FDFT1,
TRAF1, NGF, CCL3, DKK1, NCOA3, CRABP2, IL12A, HSPA8, GADD45G, COL4A1, GATA3, HMGA2, HGF, PDGFA, TNFSF9, CD69, S100P, SERPINH1, ID2, IL5, LTBR, RRAS, BUB1, PMP22, CD38,
MAP2K6, CEBPD, FN1, H4C3, JAK1, IGF1R, NFE2L1, MMP3, RUNX2, DNAJA1, PIM1, CDC25C, RPS6KB1, SQSTM1, TPI1, LYN, VLDLR, MPZL2, KLHL24, HSD11B2, UNG, LGALS8, CA12, FSCN1, ANXA2,
RHOA, PTK2, CDC25B, CP, ADM, CREB1, RERG, MXI1, E2F3, SOD1, EGR3, WNT5A, STAR, SMAD2, CD80, F2, ABCC4, TGM2, RGL1, NPPB, NCOA1, KLF4, GSN, ELAVL1, TSC22D3,
PTX3, ID1, CYP3A5, CDC6, OPTN, TAP1, MGP, ITGAM, APP, DNAJB9, RXRA, CYP19A1, KDM4B, NAMPT, TYMP, KLF2, KPNA2, PRC1, SIRT1, KITLG, ISG15, HPGD, MCM6, CFD, MAD2L1,
BMP7, AURKA, GSR, SRI, SESN1, RBM34, MSH6, NOTCH1, NEDD9, CDKN1C, IFIT1, EPOR, RHOB, SOCS3, SLC2A3, TPD52L1, FBXO32, WEE1, SMAD7, ASS1, NME1, SNCA, CD24, SLC2A1, EMP1,
CTSH, ANKRD1, FGFR2, KLF5, PTGER4, SOX9, TXNRD1, GRB10, ELF3, MT1X, ADAM19, CTSB, LCN2, ABCC5, GSTM3, ABL1, GPNMB, CDC25A, FOSL2, RNF144A, RARB, LMCD1, ISG20, SRM, C3,
SFRP2, THBD, KIT, GATA2, MOK, OSBPL10, IL6ST, NUSAP1, DNMT3A, XAF1, CPE, MCM4, NCF2, TFRC, CTSD, PSAP, GPER1, HAS2, CX3CL1, MERTK, CYP2C9, RGS2, LDHA, SLC7A5, PTPN11,
IL23A, MECP2, IL7R, HSP90AA1, FST, PTGES, STMN1, KCNA5, IL2RG, PGR, NHERF1, NFAT5, ZFP36L1, KRT19, ALDH1A1, SMAD3, EPO, ODC1, FADD, CDKN2B, BCL3, COL11A1, RUNX1, PKP2, GAS7,
KIF20A, APOD, THY1, APEX1, ID3, PLK1, VAV3, DKK3, SULF1, QKI, COL6A3, SOCS1, SCD, APOB, SCPEP1, ENC1, CSF1R, RRAD, NR4A1, CYP24A1, S100A4, KEAP1, SLC7A11, HDAC4, TRAF4,
ENPP2, PDE4B, IL15, FHL2, TTK, MT2A, CREM, RIPK2, RHOU, EIF4G2, TMT1A, TGFBR3, CD4, BUB3, MTOR, DHRS2, RGS16, POU5F1, AKAP12, CKM, B2M, CITED2, ALOX12, GSTM2, ITGA5,
SLC31A1, MTHFD2, NES, CD40LG, SRC, LMNA, DPYD, H2BC21, GFI1, PRL, EIF2S1, MAOA, HSP90B1, CDH2, TOP2B, NR1I3, SFN, FGF7, ALB, GCLM, AURKB, CHI3L1, EMP3, RGS4, GLRX,
CD74, HMGB1, PRLR, FGFR1, BGLAP, MMP13, IKBKB, PCK1, CST3, MYB, TP53I3, TP73, PALLD, HOXA5, FLT1, RFTN1, CASP12, EPCAM, PTGDS, CD36, ALAD, TPM1, NPC2, S100A10, LMNB1,
GFRA1, FOXO3, HMGCS1, APOE, RAD50, PECAM1, BCL2L2, OXTR, FOXA1, CCAR1, MMP16, EGR2, IRF1, UGT1A1, XRCC1, NFKBIB, UCP1, LYZ, IFITM1, TAT, LHX2, REV3L, DRAM1, CD55, ALDOC,
CREBBP, PPL, TUBA4A, MDK, JUND, SLC20A1, HSPA2, MTUS1, TRAF2, INPP1, PIK3R1, LGALS3, PLK4, PTK2B, LZTS1, PDGFRB, HBEGF, NR2F1, CCL5, SPINT2, FUCA1, SESN2, CLDN1, IL7, HSPH1,
GSTO1, KLF10, CYP2E1, ITGB5, MAP7, LIMCH1, TUBG1, H2BC5, TNFRSF19, CDC42, ERN1, GLUL, PDK1, BAG3, NPM1, BAG1, AHR, FANCC, IFI6, PSD3, DNAJB4, MAP3K5, PLTP, NDC80, MDFIC,
TCIM, TH, ENO2, TRAF3, MACF1, PTPRE, POSTN, FABP5, PIK3CA, RAC1, CXCL2, STAT6, COL5A1, JAK2, CHUK, SRPX, RABGGTB, TMEM158, SYBU, LHB, MFGE8, RAF1, SLC22A5, CXCL5, ABLIM1,
N4BP2L1, ARID5B, ARHGAP18, DLK1, BST2, ALAS2, RFC3, SERPINE2, AHNAK, CXCL14, KLF9, GH1, F2RL1, ALDH1A3, MYBL2, RASL11B, IL4R, SON, CKB, EEF1A2, ANXA1, RABGAP1L, CSE1L, MTHFD1L, SYNJ2,
PPM1A, LIF, HES1, GAD1, SLC1A2, RCAN1, ARHGAP45, AMFR, RBM17, CALCA, PRKCA, CYP2B6, G0S2, TRIB1, CENPA, PDCD5, SNX10, TRIB2, DAXX, H4C16, PPP1CB, PELI1, TYROBP, TNFRSF1B, HSPA4,
ALDOA, REL, IFIT3, GPX3, OCLN, SLCO4C1, RIPOR2, NANOS1, EVI2A, NBL1, HCK, LRRFIP1, SET, FTL, OLR1, NR1H3, PPARA, FEN1, RASSF1, TCF7L2, STK17B, NDRG1, FDPS, HDAC9, MBD3,
CCN2, ZEB1, SDC1, SLC40A1, RASGRP1, RUNX3, GLI1, JUNB, HSPE1, EEF2, GLRB, PHLDA1, CYP11A1, ITGA3, DSC2, ALOX5AP, KDELR3, CLDN7, GLS, ST3GAL1, ITPR3, KIFAP3, DOK4, PLAT, PTTG1,
G6PD, TFF1, CYP2C19, DHRS3, AOX1, MAF, SFPQ, NRG1, CCL8, HTRA2, TK1, FBN1, ADA, SELL, ARHGAP24, PHLDB2, NR4A2, IFI30, CDCA7, NPY1R, NAB2, ARHGDIB, CCNF, FCGR2B, ERRFI1,
NFKB2, CHAC1, SLC1A3, STOM, AGR2, IL10RA, DBN1, COL4A2, SP4, PLEKHA2, HSPB8, TUBB3, EFNA1, TRIM2, FSTL1, ARL6IP5, CHAF1A, PCDH7, RBPMS, SREBF1, PRDX2, CIITA, CEP57, DVL1, NAIP,
LOX, NBN, HNRNPH1, SPON1, RAC2, PDPK1, KCNH2, FABP4, UCP2, MAP3K1, CENPF, PPARGC1A, PSMD12, H3-4, CD8A, FANCD2, KMT2A, EIF4A2, BGN, IFNB1, KLK6, SPHK1, STC2, ADAMTS1, COL13A1,
HSPA6, TOP1, FOSL1, DST, HDAC2, RAMP1, IVL, LY6E, RPS6, EIF4E, AIFM1, TRIM22, NELL2, USP18, NPHS1, ABCG1, DUSP5, PDGFB, PPIF, OLFML3, RPS6KA1, E2F2, IFIT2, GREB1, GDNF,
RGS17, AP1S2, NEAT1, STK17A, LPL, CD40, IRS2, SOCS2, IL13, XRCC3, H1-0, PRKCE, MYLK, TGFBR1, PKM, CA2, PRKCB, TCF7, PTPRR, MBD2, BCLAF1, BTG3, TNFRSF21, NCOR2, NTRK1,
GSTA4, NCOA2, DAPK1, GRN, SLC30A1, MET, MARCKS, MMP12, SFRP1, TOB1, RAB5A, FOXC1, DUSP3, UCHL1, CDKN2C, LTF, MT3, MT1A, CYBA, PROCR, FBLN1, SLC16A3, KAT5, CYBB, ADRB2,
PTPN13, WNT11, SMAD1, COL5A2, TFDP1, SNAI2, KYNU, NFE2L3, NDUFS8, ARHGAP5, PLD1, ITGB3, CXCL9, RET, CCL4, MYH7, ERCC2, FTH1, SULF2, RPS6KA3, TLR2, HTR3A, RIN2, JAK3, PLPP2,
RHOBTB3, MYOG, LPCAT1, CDC42EP3, DCBLD2, FGD4, SAV1, CYB5R2, PTCH1, CYP26B1, RARG, TSC2, ANGPT1, PTPRC, BDKRB1, GSTA2, DHCR24, AGT, TSPO, PITPNC1, PRPH, GEM, TCF12, ARL4C, LCK,
SLC39A8, WNK1, C1QA, HSF1, TGFB3, SRXN1, BMAL1, MAP2K4, TEK, IL3, IGFBP2, PLK2, FAM171A1, SERPINB8, SERPINB1, EPHA1, PDE2A, RGS10, FRMD4A, YPEL5, MGST1, ITGA2, CGA, PPP2CA, FSHB,
HNF4A, MXD1, H1-2, NR2F2, CTNNAL1, GPR137B, NEXN, ABCB11, SLC2A4, ELOVL6, VAT1L, WNT3, POLR3G, HMOX2, MAPK10, WRN, PML, LTB, ERCC1, SELENOP, HBB, PLIN2, SORBS2, CBX3, ARHGEF3,
NDRG4, IRF3, MYH11, GABARAPL1, BCAT1, EIF5A, RBL1, RPL6, ALPL, CD53, PF4, PHLDA2, SMAD6, LIG1, FZD5, F13A1, COX17, LBH, ZYX, GAPDH, UBE2H, ACHE, CREB3, GRHL3, CNR1,
PPIA, DAB2, VASP, PRDX6, FUBP1, ARRDC2, FAM107B, CDCA3, ECI1, ATP2B1, EIF2AK3, GGT1, AKR1B1, HSPA4L, SDC2, EZH2, EPB41L3, CBX2, CD52, DACT1, TFAP2C, MAPK12, CDK5R1, MIR20B, LIMA1,
CD274, VASH1, BNC2, CCL11, ZFP36, TRIB3, SLC1A5, NANOG, IGFBP1, CSF2RB, FLNC, SDCBP, RHOQ, SRSF3, PIK3CG, TSC22D1, CYB5A, RORA, SLC2A5, MAPT, GCH1, ST7, ANKRD28, FAM110C, PPAT,
UBE2L6, MMD, ETS1, HPCAL1, RACGAP1, IRF7, IL17RB, SEMA3C, CAPN1, EIF4B, GBP1, ALAS1, ACTB, PROS1, NRIP1, STAT5A, NREP, SLC29A1, LBP, ASPM, FANCG, SKAP2, FZD1, PAPPA, CACYBP,
CDKN2D, CCPG1, CTH, TF, HLA-G, FOXM1, DDX50, PXK, RBP4, LMO2, NAV1, ABCB4, BMP2, ADIPOQ, PINK1, COL18A1, BIN1, MYCN, GPSM2, TIMP2, TP63, ZCCHC24, FANCI, KLK2, COL6A2,
MRPS12, AGO2, MAPRE3, HLA-DRA, PDK4, DSP, NASP, GREM1, TSC1, SLC3A2, DDIT4L, PTPRK, ST3GAL5, TCF4, SOX4, CCL7, GCNT2, FCER1G, GLIPR1, YWHAH, MKNK2, GSK3A, DGAT2, TPP1, G6PC1,
EIF2A, GZMB, CASP10, ANKDD1A, PNMA2, CHFR, SLC43A3, SAT1, FASN, FBP1, DES, ANXA4, KIF2C, TAC1, PDX1, GRK5, ANK3, PBX1, EIF1, IRAK2, CDA, MT-CO2, IFNGR2, SELP, GSTA1,
MAP2, GRIA1, CDK6, STAT5B, RFC5, DMBT1, PGM1, CDK5, APC, FADS1, BNIP3L, HERPUD1, SIPA1L2, SH3YL1, PLAAT4, FAM110B, ALPK2, RAG1, EFNB3, CALR, MAP3K6, RPS27L, ATP2A2, LINC00312, NRIP3,
LIMS1, MBD4, NCK1, BOK, EIF4G1, CELF2, PPM1D, GJB2, NR4A3, SLCO2A1, PRKACB, F8, BLM, ALOX5, GCNT1, MIR22HG, PPP1R1B, SNRPA1, SERPINB5, PRKACA, BAMBI, PDLIM7, ATP6V1A, EIF4A1, GAS1,
CKS2, IL17A, KDR, EPHX2, ZNF467, KRT18, TMSB4X, ACOX2, PTPN6, SMC4, SLC27A1, TPD52, CSRP3, SOX2, CYP2S1, LAMA3, RAB31, INPP4B, SPATA7, DAPK2, PRPF8, PLLP, LFNG, PPM1G, EEF1A1,
RBP1, P4HB, PER2, GJB1, DYNLL1, CDH11, ASPH, ZBTB16, TIA1, HMGCR, VDAC1, TRERF1, UAP1, MYL7, CA4, TNFSF14, IDS, SOCS5, PHF11, PRKAA1, MYD88, PDYN, OGT, PLSCR1, AK2,
MELK, MITF, P2RY2, ATG5, PRDX1, ALDH3A1, SLC5A5, MIR17, RASL10A, LAMB3, NFATC1, CD59, NQO2, HPRT1, CXCL11, ACSL1, SLA, MR1, BORA, NFE2, NUMA1, RASSF2, ROBO1, TSPAN4, PDXK,
GTSE1, IL13RA1, MT1G, RBBP4, CCN1, NPHS2, CD3G, LZTFL1, LTBP2, SATB1, FOXN3, ITGB7, CDCA2, CKAP2, TRADD, TUBB, P2RX7, BARD1, SPAG5, NMU, LUM, MN1, ADAMTS4, PARP2, PIK3CD,
TOX3, TFF3, TAFA5, POLDIP2, ZNF385B, GLUD2, CALB1, XPC, MT1E, ANXA3, POLB, SHH, GRIA2, ACTG2, AKAP9, AFP, WIF1, TNFSF13, SCG2, VASN, GPM6B, ATP1A1, CFTR, PSRC1, CYP27B1,
MX1, PTPRF, NEFL, PTGER2, LPAR1, PSMB9, RSAD2, ELN, ABCD3, MALAT1, OSMR, GNAI2, RAD54B, KIF3A, ROR1, PMS2, BMP5, TBC1D4, SHISA2, TENT5C, ZMYND8, PAPOLA, IRX3, PALS2, SULT1A1,
ME1, NHS, ABTB1, SMAGP, PRKAR1B, INS, ADAM17, ASAH1, ATR, STS, CCR2, COL14A1, FAM111A, MATN2, PIK3C2A, PELO, EFEMP2, CLEC2D, PDLIM3, ADH1A, MVP, ZMAT3, SLC25A4, IL2RA, POMC,
NUPR1, ATF2, SYNCRIP, HIPK2, AXL, KRT17, NOL3, ID4, APOBEC3B, NFATC4, RPA3, HLA-C, CDC27, PRDM2, ZFAND5, LRBA, GPM6A, NKAIN1, COL9A1, SLIT1, WDSUB1, HLA-F, NAT1, TSPAN31, ITPRID2,
PDGFRA, SHE, TMEM144, BNC1, DLGAP5, HBP1, BMP6, ARG2, NOX4, ARHGEF2, SLBP, CCN4, KLF13, TRIM63, PPIC, HSPA1L, COL6A1, AK4, SMAD4, OSGIN1, HNRNPA2B1, ARHGDIA, HK1, S100A11, FGF9,
BCL2L12, CRABP1, AFF3, NMT2, FAM120B, XPO1, ABCA5, NAB1, SMPDL3A, IRF8, MAPK7, NDFIP2, DEK, BMI1, FAM107A, ENO3, KCNMA1, PHLDA3, TUBB6, MCM10, SPTAN1, NFIB, A2M, LEP, ANKRD10,
DAG1, RAB27B, SNCG, F12, CSTA, ARHGAP29, TRAF5, PLP1, TACC1, PAX8, UGT1A6, TARS1, SHC1, PAK3, MYOF, ST3GAL6, CEACAM1, TNFRSF12A, LEF1, STX16, GOLGA8A, SERPINB6, ITGB2, ASMTL, HSD3B1,
ABHD15, ARHGAP19, PDPN, MYL1, TIPIN, CARHSP1, DLL1, HHIP, ASCL1, CLTC, MEX3B, BLVRB, ETS2, ALCAM, LAMC2, LPIN1, HMGCS2, AQP3, ACE, WNT4, NEK2, NDRG2, CPEB2, FKBP1B, STRA6,
WDHD1, TANK, PLXNA2, GSPT1, MAP1LC3A, PRKCI, HOPX, ADAMTS5, OAT, ZNF702P, DYNC1I1, SYP, SOD3, CTPS1, TDRD3, MEF2C, PKNOX2, TGIF1, TNFRSF18, C1QTNF6, CARM1, RAD54L, SULT2A1, NAV2, TFDP2,
CD151, CYLD, P4HA2, SLC26A2, SLC67A1, KCND2, CYP2C8, TNFRSF11A, PPP3CA, CCNA1, NT5E, CLDN4, PROM1, ACSL3, CYP7A1, SQLE, AVP, DHFR, SLC2A2, RBL2, NCOA4, COX6A2, BSCL2, ETV4, NUDT7,
PTPRG, L1CAM, GATA1, ALDH2, URI1, ICAM3, KLRK1, KLHL12, GPC6, RFLNB, GLOD4, NIFK, FAM171B, MAP4K2, FILIP1, TJP1, ITGA6, PIR, PRDX3, CGREF1, NID2, PDP1, MAP4, CST6, KCNK1,
GULP1, IL10RB, TCF3, RPS6KA2, PSIP1, ARHGEF7, SLCO3A1, PTPRO, IRF6, CYC1, SLC38A2, SNAI1, RXRB, ACAT2, EIF5, GATA4, FKBP4, GBP2, EDNRA, ITGAL, DFFB, STX3, PLPP1, LTBP1, IDO1,
NFATC3, ADCY7, RECK, SNHG12, LCP2, ISLR, RGS13, IFI16, TCEAL1, CRYBG1, RIMS3, IGSF11, TRAF3IP2, HSPA12A, AKR1B10, CBR3, RRM1, UBC, NEFM, LITAF, NCOR1, ITGA9, PRF1, CBLB, ARF1,
PRIM2, EMP2, CBX5, GART, HDAC3, LAMP3, RARRES1, CTTN, PERP, RAD23A, RBBP8, PRKCH, RANBP1, DLC1, HSDL2, ELK1, CXCL3, NOS1, HSD11B1, STIP1, UGCG, DONSON, TCIRG1, LPAR6, NKD2,
FMN2, RAB11FIP1, TOM1, DNMBP, RDM1, SDS, RND2, PMEPA1, FCGR2A, CAPRIN1, SERPINB9, RASA1, AK3, NR2F6, SFXN1, ARG1, MAFF, CFB, PFKFB3, PRKCZ, GRIN1, RAP1A, CAMK2N1, MEF2A, SOX11,
PSMC3IP, STAT4, CD83, PCK2, SLC1A1, CYP2D6, TP53I11, APBA3, MFNG, ANKH, EXOC4, GTPBP1, MFAP5, NTF3, COL11A2, KANK4, TMX4, FERMT1, PRR16, STYX, DBF4, CACNA2D1, SPSB1, TBL1XR1, CXCR6,
MTURN, HSD17B2, MME, CD9, LDLR, GPX2, PLAC1, NFKBIE, HLA-B, DCT, CRISPLD2, TPM3, TM4SF1, MBNL2, SLC25A1, CD27, ABCA12, TRIM38, MBTD1, MDN1, FCGR3A, PKN2, CTHRC1, H2AC18, SIDT2,
SERTAD4, PLPP3, GAS6, DDB2, FBN2, BCL10, SORBS1, FLNB, SLIT2, HRK, ATF1, BCAR3, IFNA1, EZR, DUSP6, NR1D1, DCK, H19, KRT7, NIBAN1, LDHB, FZD2, CCL1, RAB13, ADCY1,
HOXA9, RHOJ, LARP7, OSBPL6, ARHGAP10, TMEM47, CRP, SIGMAR1, INHBE, PGRMC1, WFDC2, RAD51C, CTNNA1, BSG, PDLIM1, H2AC6, MTSS1, PLN, PDE4D, C6orf141, DNASE1L1, ASNS, HADH, HESX1, CRH,
PLCL1, IRAG2, HSF2, TRRAP, FUT4, POLR1H, PDZD2, ELMO1, PLEK, CDX2, RGS20, GPR37, CCNDBP1, CAMK2A, AP3M2, GNRHR, SHB, GUSB, DYSF, SP110, COX5A, RHOC, PAK1, SORL1, HPSE,
ANGPTL4, PSAT1, PTP4A1, ESR2, MSH2, SCNN1A, PHYH, PIGA, PCSK5, LOXL2, MED1, NOCT, SPON2, TPT1, GAP43, HLA-DMB, ERG, RAB5B, ITM2A, PTGES3, NUMB, NOD1, PCBD1, GOLGA2, FPR1,
CUL5, ATP1B1, ZFP36L2, PNRC1, PON1, TUBB2B, LAMA5, BIRC7, ACO2, SNAP91, IL11RA

Set: Multiple Myeloma
A bone marrow-based plasma cell neoplasm characterized by a serum monoclonal protein and skeletal destruction with osteolytic lesions, pathological fractures, bone pain, hypercalcemia, and anemia. Clinical variants include non-secretory myeloma, smoldering myeloma, indolent myeloma, and plasma cell leukemia. (WHO, 2001). A myeloma that is located_in the plasma cells in bone marrow.|A malignancy of mature PLASMA CELLS engaging in monoclonal immunoglobulin production. It is characterized by hyperglobulinemia, excess Bence-Jones proteins (free monoclonal IMMUNOGLOBULIN LIGHT CHAINS) in the urine, skeletal destruction, bone pain, and fractures. Other features include ANEMIA; HYPERCALCEMIA; and RENAL INSUFFICIENCY. (Experimental Factor Ontology, EFO_0001378)
Link: http://ctdbase.org/detail.go?type=disease&acc=MESH:D009101
